# PMC2742312-1479-7364-3-3-221-S3.PDF-165-REPIN1 REPIN1

Organism: Homo sapiens
Source: Enrichr library Rummagene transcription factors
Set type: gene sets mined from supplementary tables of open-access papers
Resource: https://rummagene.com/

Genes (13):
- ABCB8 (ATP binding cassette subfamily B member 8)
- ASIC3 (acid sensing ion channel subunit 3)
- CDK5 (cyclin dependent kinase 5)
- FASTK (Fas activated serine/threonine kinase)
- GIMAP1 (GTPase, IMAP family member 1)
- GIMAP5 (GTPase, IMAP family member 5)
- GIMAP7 (GTPase, IMAP family member 7)
- KCNH2 (potassium voltage-gated channel subfamily H member 2)
- NOS3 (nitric oxide synthase 3)
- REPIN1 (replication initiator 1)
- SLC4A2 (solute carrier family 4 member 2)
- TMEM176A (transmembrane protein 176A)
- TMEM176B (transmembrane protein 176B)

Study: PMC2742312
